# X-linked dyserythropoietic anemia with abnormal platelets and neutropenia

Organism: Homo sapiens
Source: Orphanet rare diseases and associated genes

A rare congenital X-linked dyserythropoietic anemia characterized by moderate to severe anemia without thrombocytopenia, variable degrees of neutropenia, and bone marrow findings of trilineage dysplasia with hypocellularity of erythroid and granulocytic lineages. Peripheral blood shows anisocytosis, macrocytosis, poikilocytosis, elliptocytes, and fragmented erythrocytes. Platelet count is typically normal, although platelet morphology may be abnormal.

Associated genes (1):
- GATA1 (GATA binding protein 1): disease-causing germline mutation(s), PMID:16783379

Identifier: ORPHA:363727
Parent terms: is a Congenital dyserythropoietic anemia; is a Isolated hereditary giant platelet disorder
